GO term: microtubule plus-end
Species: Nakaseomyces glabratus CBS 138
Database: Gene Ontology annotations
Description: The growing (plus) end of a microtubule. In vitro, microtubules polymerize more quickly at the plus end than at the minus end. In vivo, microtubule growth occurs only at the plus end, and the plus end switches between periods of growth and shortening, a behavior known as dynamic instability.
Identifier: GO:0035371
Synonyms: growing microtubule plus end; microtubule plus end
Parent terms: is a microtubule end
Child terms with annotated genes: cytoplasmic microtubule plus-end (2)
Aspect: cellular component
Evidence codes: IEA electronic annotation

Genes annotated directly (1):
- KAR3 (Kar3p): located in, IEA

Further genes annotated to more specific terms (2):
- CAGL0M02189g
- CAGL0M07898g
